# Persistent Fetal Circulation Syndrome

Organism: Homo sapiens
Source: DisGeNET, all sources
Class: Disease or Syndrome

Score 0.3 or more (2):
FOXF1, CPS1

Score 0.1 to 0.3 (2):
- NOS3 (nitric oxide synthase 3)
- PTEN (phosphatase and tensin homolog)

Score below 0.1, mostly text-mined (10):
LINC01081 ABCA3 SOD2 STAT3 OLA1 ESRP1 VARS2 SIRPA HCA1 LINC01082

UMLS: C0031190
